Moloney murine leukemia virus isolate Shinnick: curated Gene Ontology annotations
Source: UniProt-GOA
Evidence codes: EXP inferred from experiment; IDA direct assay; IMP mutant phenotype; IPI physical interaction; ISS sequence or structural similarity

DNA binding (molecular function, GO:0003677)
- gag-pol (Gag-Pol polyprotein): enables, IMP PMID:20026028

aspartic-type endopeptidase activity (molecular function, GO:0004190)
- gag-pol: enables, IDA PMID:16603535

identical protein binding (molecular function, GO:0042802)
- env (Envelope glycoprotein): enables, IPI with UniProtKB:P03385 PMID:18800055

protein binding (molecular function, GO:0005515)
- gag (Gag polyprotein): enables, IPI with UniProtKB:Q9JKF1 PMID:16628219; enables, IPI with UniProtKB:Q9QZK7 PMID:16628219

retroviral 3' processing activity (molecular function, GO:0044824)
- gag-pol: enables, IMP PMID:20026028

host cell cytoplasm (cellular component, GO:0030430)
- gag: located in, EXP PMID:23300449; located in, EXP PMID:21085616
- gag-pol: located in, EXP PMID:23300449; located in, EXP PMID:21085616

host cell late endosome membrane (cellular component, GO:0044185)
- gag-pol: located in, ISS

host cell plasma membrane (cellular component, GO:0020002)
- gag: located in, EXP PMID:8991095
- gag-pol: located in, ISS

host cell uropod (cellular component, GO:0120026)
- gag: part of, IDA PMID:24965475

protein-DNA complex (cellular component, GO:0032993)
- gag-pol: part of, IMP PMID:20026028

DNA catabolic process (biological process, GO:0006308)
- gag-pol: involved in, IMP PMID:20026028

viral genome integration into host DNA (biological process, GO:0044826)
- gag-pol: involved in, IMP PMID:20026028

viral translational readthrough (biological process, GO:0039705)
- gag-pol: involved in, IMP PMID:14636559
